# nervous system disease

Organism: Drosophila melanogaster
Source: Alliance of Genome Resources disease annotations
Further genes annotated only to more specific terms: 3875
Evidence codes: IEA electronic annotation

A disease of anatomical entity that is located in the central nervous system or located in the peripheral nervous system.

Associated genes (47):
- unc-104 (uncoordinated-104): implicated, CEA (unc-104<bris>|unc-104<O3.1>) PMID:28925357; CEA (unc-104<P350>) PMID:28925357; CEA (unc-104<52>) PMID:28925357; 5 more
- Spn (Spinophilin): implicated via orthology, IEA based on Ppp1r9a (Rno)
- TrpA1 (Transient receptor potential cation channel A1): implicated via orthology, IEA based on Trpa1 (Rno)
- mfas (midline fasciclin): marker via orthology, IEA based on Postn (Rno)
- Lis-1 (Lissencephaly-1): implicated via orthology, IEA based on PAFAH1B1 (Hsa)
- mre11 (meiotic recombination 11): implicated via orthology, IEA based on MRE11 (Hsa)
- zfh1 (Zn finger homeodomain 1): implicated via orthology, IEA based on Zeb2 (Rno)
- Atpalpha (Na pump alpha subunit): implicated, CEA (Atpα<DTS1>) PMID:25476251; CEA (Atpα<CJ10>) PMID:25476251; CEA (Atpα<CJ5>) PMID:25476251; 7 more
- CG4291 (uncharacterized protein): implicated via orthology, IEA based on WBP4 (Hsa)
- Tollo (tollo): implicated via orthology, IEA based on Tlr4 (Rno)
- Ance (Angiotensin converting enzyme): implicated via orthology, IEA based on Ace (Rno)
- CG7997 (uncharacterized protein): implicated via orthology, IEA based on Gla (Rno)
- Stat92E (Signal-transducer and activator of transcription protein at 92E): implicated via orthology, IEA based on Stat1 (Rno)
- Toll-9 (Toll-9): implicated via orthology, IEA based on Tlr2 (Rno)
- Tl (Toll): implicated via orthology, IEA based on Tlr2 (Rno), Tlr4 (Rno)
- Kdm5 (Lysine demethylase 5): implicated via orthology, IEA based on KDM5C (Hsa)
- CG5731 (uncharacterized protein): implicated via orthology, IEA based on Gla (Rno)
- Glyp (Glycogen phosphorylase): marker via orthology, IEA based on Pygm (Rno)
- P5CS (Delta[1]-pyrroline-5-carboxylate synthase): implicated via orthology, IEA based on ALDH18A1 (Hsa)
- AGBE (1,4-Alpha-Glucan Branching Enzyme): implicated via orthology, IEA based on GBE1 (Hsa)
- ClC-b (Chloride channel-b): marker via orthology, IEA based on Clcn7 (Rno)
- Dhc64C (Dynein heavy chain 64C): implicated, CEA (Dhc64C<R3370Q>) PMID:38949648; CEA (Dhc64C<K3226T>) PMID:38949648; CEA (Dhc64C<Y3811F>) PMID:38949648; 9 more
- TkR99D (Tachykinin-like receptor at 99D): implicated via orthology, IEA based on Tacr1 (Rno), Tacr2 (Rno), Tacr3 (Rno)
- usp (ultraspiracle): marker via orthology, IEA based on Rxra (Rno)
- Col4a1 (Collagen type IV alpha 1): implicated via orthology, IEA based on COL4A1 (Hsa)
- Prps (Phosphoribosyl pyrophosphate synthetase): implicated via orthology, IEA based on PRPS1 (Hsa)
- nan (nanchung): implicated via orthology, IEA based on Trpv1 (Rno)
- CCKLR-17D1 (Cholecystokinin-like receptor at 17D1): implicated via orthology, IEA based on Cckbr (Rno)
- Nos (Nitric oxide synthase): implicated via orthology, IEA based on Nos3 (Rno)
- Ndae1 (Na[+]-driven anion exchanger 1): implicated via orthology, IEA based on SLC4A10 (Hsa)
- for (foraging): marker via orthology, IEA based on Prkg1 (Rno)
- fuss (fussel): implicated, CEA (fuss<23C>) PMID:32161085; CEA (fuss<Df(4)CORL>) PMID:32161085; CEA (fuss<21B>) PMID:32161085
- pyd (polychaetoid): marker via orthology, IEA based on Tjp1 (Rno)
- Nmdar2 (NMDA receptor 2): marker via orthology, IEA based on Grin2b (Rno)
- CCKLR-17D3 (Cholecystokinin-like receptor at 17D3): implicated via orthology, IEA based on Cckbr (Rno)
- TkR86C (Tachykinin-like receptor at 86C): implicated via orthology, IEA based on Tacr2 (Rno)
- Tehao (tehao): implicated via orthology, IEA based on Tlr2 (Rno), Tlr4 (Rno)
- 5-HT2B (5-hydroxytryptamine (serotonin) receptor 2B): implicated via orthology, IEA based on Htr2c (Rno)
- Mbs (Myosin binding subunit): implicated via orthology, IEA based on PPP1R12A (Hsa)
- Ca-beta (Ca2+-channel-protein-beta-subunit): marker via orthology, IEA based on Cacnb2 (Rno), Cacnb3 (Rno)
- vkg (viking): implicated via orthology, IEA based on COL4A1 (Hsa)
- Acer (Angiotensin-converting enzyme-related): implicated via orthology, IEA based on Ace (Rno)
- Ras85D (Ras oncogene at 85D): implicated via orthology, IEA based on NRAS (Hsa)
- Ptp99A (Protein tyrosine phosphatase 99A): marker via orthology, IEA based on Ptprz1 (Rno)
- Atg7 (Autophagy-related 7): implicated via orthology, IEA based on ATG7 (Sce)
- AstC-R2 (Allatostatin C receptor 2): implicated via orthology, IEA based on Oprd1 (Rno), Oprm1 (Rno)
- GckIII (Germinal centre kinase III): implicated via orthology, IEA based on SPS1 (Sce)

Identifier: DOID:863
Synonyms: nervous system diseases; nervous system disorder; nervous system disorders; neurological disorder; neurological disorders; neurologic disorder
Parent terms: is a disease of anatomical entity
Child terms with annotated genes: sensory system disease (1886); alpha-methylacyl-CoA racemase deficiency (1); Norrie disease (1); intestinal pseudo-obstruction (10); neurodegenerative disease (1384); congenital nervous system abnormality (222); central nervous system disease (3168); toxic encephalopathy (70); autoimmune disease of the nervous system (118); peripheral nervous system disease (1065); Neurocutaneous Syndromes (33); Neurologic Manifestations (2619); Chronobiology Disorders (6); Nervous System Trauma (33); Nervous System Malformations (348); Nervous System Neoplasms (349)
